Organism: Homo sapiens
Source: miEAA, NPInter mature

microRNAs (28):
hsa-miR-421, hsa-miR-30c-1-3p, hsa-miR-30e-3p, hsa-miR-449b-3p, hsa-miR-550a-3p, hsa-miR-30b-3p, hsa-miR-3140-3p, hsa-miR-767-3p, hsa-miR-744-3p, hsa-miR-1178-3p, hsa-miR-891b, hsa-miR-2276-3p, hsa-miR-3135a, hsa-miR-2114-3p, hsa-miR-200c-3p, hsa-miR-188-3p, hsa-miR-4272, hsa-miR-545-3p, hsa-miR-30d-3p, hsa-miR-30a-3p, hsa-miR-4284, hsa-miR-1305, hsa-miR-1184, hsa-miR-4255, hsa-miR-181c-3p,
hsa-miR-1252-5p, hsa-miR-1324, hsa-miR-4261

microRNA set: ZSCAN18
